microRNA set: Trappc8
Species: Mus musculus
Database: miEAA, miRTarBase mature

microRNAs (1):
- mmu-miR-340-5p
